host-mediated suppression of symbiont invasion
Mus musculus, Gene Ontology annotations

A process in which a host inhibits or disrupts the entry of a symbiont into a host cell.

Identifier: GO:0046597
Synonyms: blocking of symbiont entry into host cell; negative regulation of viral penetration into host cell; prevention of symbiont entry into host cell
Parent terms: is a innate immune response; is a host-mediated perturbation of symbiont process
Aspect: biological process
Evidence codes: IBA biological aspect of ancestor; IDA direct assay; IEA electronic annotation; IMP mutant phenotype; ISO sequence orthology

Genes annotated directly (16):
- Fcnb (ficolin B): involved in, IEA
- Ifitm1 (interferon induced transmembrane protein 1): acts upstream of or within, IDA PMID:25738301 | involved in, IDA PMID:21253575; IBA
- Ifitm2 (interferon induced transmembrane protein 2): involved in, IDA PMID:21253575; IBA
- Ifitm3 (interferon induced transmembrane protein 3): involved in, IDA PMID:21253575; IBA; ISO
- Ifitm6 (interferon induced transmembrane protein 6): involved in, IBA; ISO
- Ifitm7 (interferon induced transmembrane protein 7): involved in, IBA; ISO
- Ly6e (lymphocyte antigen 6 family member E): involved in, IMP PMID:32704094; ISO
- Tmeff1 (transmembrane protein with EGF-like and two follistatin-like domains 1): involved in, IMP PMID:39048823; IBA; IEA
- Trim10 (tripartite motif-containing 10): involved in, IDA PMID:18248090; IEA
- Trim11 (tripartite motif-containing 11): involved in, IDA PMID:18248090; IBA; IEA; ISO
- Trim25 (tripartite motif-containing 25): involved in, IDA PMID:18248090
- Trim26 (tripartite motif-containing 26): involved in, IBA; IEA; ISO
- Trim31 (tripartite motif-containing 31): involved in, IDA PMID:18248090; IEA; ISO
- Trim56 (tripartite motif-containing 56): involved in, IDA PMID:18248090
- Trim59 (tripartite motif-containing 59): involved in, IDA PMID:18248090
- Trim8 (tripartite motif-containing 8): involved in, IDA PMID:18248090

Genes annotated directly: involved in, IEA; ISO (4):
- Apcs (amyloid P component, serum)
- Gsn (gelsolin)
- Ptx3 (pentraxin related gene)
- Lrrc15 (leucine rich repeat containing 15)

Genes annotated directly: involved in, ISO (12):
Snx3 Trim30a Trim5 Mid2 Trim30d Trim30c Ciita Rad50 Nbn Mre11a Trim12c Cd74
